# hypospadias

Organism: Drosophila melanogaster
Source: Alliance of Genome Resources disease annotations
Evidence codes: IEA electronic annotation

A physical disorder characterized by an abnormally placed urethral opening on the underside of the penis or on the perineum.

Associated genes (14):
- ci (cubitus interruptus): marker via orthology, IEA based on Gli3 (Rno)
- GstT1 (Glutathione S transferase T1): implicated via orthology, IEA based on GSTT1 (Hsa)
- htl (heartless): marker via orthology, IEA based on Fgfr2 (Rno)
- Smox (Smad on X): marker via orthology, IEA based on Smad3 (Rno)
- GstT4 (Glutathione S transferase T4): implicated via orthology, IEA based on GSTT1 (Hsa)
- CG7724 (uncharacterized protein): implicated via orthology, IEA based on HSD3B2 (Hsa)
- spo (spook): implicated via orthology, IEA based on CYP1A1 (Hsa)
- zfh1 (Zn finger homeodomain 1): marker via orthology, IEA based on Zeb1 (Rno)
- GstT2 (Glutathione S transferase T2): implicated via orthology, IEA based on GSTT1 (Hsa)
- kay (kayak): marker via orthology, IEA based on FOS (Hsa), Fos (Rno)
- bnl (branchless): marker via orthology, IEA based on Fgf10 (Rno)
- spok (spookier): implicated via orthology, IEA based on CYP1A1 (Hsa)
- GstT3 (Glutathione S transferase T3): implicated via orthology, IEA based on GSTT1 (Hsa)
- btl (breathless): marker via orthology, IEA based on Fgfr2 (Rno)

Further genes annotated to more specific terms (2):
Trim9, twz

Identifier: DOID:10892
Synonyms: familial hypospadias; hypospadia
Parent terms: is a physical disorder; is a penile disease; is a Urogenital Abnormalities
Child terms with annotated genes: Opitz GBBB syndrome (1); scalp-ear-nipple syndrome (1)
